glycerophospholipid phospholipase A1 activity
Macaca mulatta, Gene Ontology annotations

Catalysis of the reaction: a 1,2-diacyl-sn-glycero-3-phospholipid + H2O = a 2-acyl-sn-glycero-3-phospholipid + a fatty acid + H+. Note that the substrate has a diacyl group attached to the glycerol group.

Identifier: GO:0008970
Parent terms: is a A1-type glycerophospholipase activity
Aspect: molecular function
Evidence codes: IBA biological aspect of ancestor; IEA electronic annotation

Genes annotated directly: enables, IBA; IEA (4):
- LIPG (lipase G, endothelial type)
- PLA1A (phospholipase A1 member A)
- PLAAT4 (phospholipase A and acyltransferase 4)
- PLAAT5 (phospholipase A and acyltransferase 5)

Genes annotated directly: enables, IEA (5):
PLA2G15, PLA2G4B, PLA2G4D, PLA2G4E, PLA2G4F

Genes annotated directly: enables, IEA; IBA (5):
LPL ABHD3 PLAAT1 PLAAT3 LIPC

Genes annotated directly: enables, IBA (4):
- PNLIP (pancreatic lipase)
- PNLIPRP2 (pancreatic lipase related protein 2)
- PNLIPRP3 (pancreatic lipase related protein 3)
- PNLIPRP1 (pancreatic lipase related protein 1)
